GO term: tRNA (guanine) methyltransferase activity
Species: Macaca mulatta
Database: Gene Ontology annotations
Description: Catalysis of the reaction: S-adenosyl-L-methionine + guanosine in tRNA = S-adenosyl-L-homocysteine + tRNA containing methylguanine.
Identifier: GO:0016423
Synonyms: tRNA (guanosine) methyltransferase activity
Parent terms: is a tRNA methyltransferase activity; is a S-adenosylmethionine-dependent methyltransferase activity
Child terms with annotated genes: tRNA (guanine(46)-N7)-methyltransferase activity (1); tRNA (guanosine(9)-N1)-methyltransferase activity (3); tRNA (guanine(37)-N1)-methyltransferase activity (1); tRNA (guanosine(34)-2'-O-ribose)-methyltransferase activity (1); tRNA (guanine(18)-2'-O-ribose)-methyltransferase activity (1); tRNA (guanine(10)-N2)-methyltransferase activity (1); tRNA (guanine(26)-N2)-dimethyltransferase activity (1); tRNA (guanine(6)-N2)-methyltransferase activity (1); tRNA (guanine(7)-N2)-methyltransferase activity (1); tRNA (guanine(27)-N2)-dimethyltransferase activity (1)
Aspect: molecular function
Evidence codes: IBA biological aspect of ancestor; IEA electronic annotation

Genes annotated directly (7):
- FTSJ1 (FtsJ RNA 2'-O-methyltransferase 1): enables, IEA
- TARBP1 (tRNA guanosine 2 -O-methyltransferase TARBP1): enables, IBA; IEA
- THUMPD2 (THUMP domain containing 2): enables, IBA
- THUMPD3 (THUMP domain containing 3): enables, IBA
- TRMT1 (tRNA methyltransferase 1): enables, IEA
- TRMT11 (tRNA methyltransferase 11 homolog): enables, IEA
- TRMT1L (tRNA methyltransferase 1 like): enables, IBA; IEA

Further genes annotated to more specific terms (5):
METTL1, TRMT10A, TRMT10B, TRMT10C, TRMT5
